protein K48-linked deubiquitination
Canis lupus familiaris, Gene Ontology annotations

A protein deubiquitination process in which a K48-linked ubiquitin chain, i.e. a polymer of ubiquitin formed by linkages between lysine residues at position 48 of the ubiquitin monomers, is removed from a protein.

Identifier: GO:0071108
Parent terms: is a protein deubiquitination
Aspect: biological process
Evidence codes: IEA electronic annotation; ISS sequence or structural similarity

Genes annotated directly (1):
- USP37 (ubiquitin specific peptidase 37): involved in, ISS; IEA

Genes annotated directly: involved in, IEA (19):
USP20, OTUD5, MINDY2, OTUD7B, OTUD7A, OTUB2, USP5, MINDY3, MINDY4B, VCPIP1, OTUD3, YOD1, USP34, USP25, OTUB1, OTUD4, MINDY4, MINDY1, USP8
